# Interferon alpha/beta receptor, beta chain

Organism: Homo sapiens
Source: Harmonizome dataset InterPro Predicted Protein Domain Annotations
Set type: protein domain
Association: protein-protein domain associations by sequence similarity to domain signatures
Measurement: association by computational motif search

Genes (8):
F3, IFNAR1, IFNAR2, IFNGR2, IL10RB, IL20RA, IL20RB, IL22RA2

Link: https://www.ebi.ac.uk/interpro/entry/IPR015373
